Organism: Mus musculus
Source: miEAA, GO Annotations indirect mature

microRNAs (5):
mmu-miR-15a-5p mmu-miR-181a-5p mmu-miR-425-5p mmu-miR-9-5p mmu-miR-26a-5p

microRNA set: protein-arginine N-methyltransferase activity (GO:0016274)
